Organism: Homo sapiens
Source: Harmonizome dataset HMDB Metabolites of Enzymes
Set type: metabolite
Association: protein-metabolite associations by manual literature curation
Measurement: association by literature curation

Genes (34):
- SLC27A1 (solute carrier family 27 member 1)
- MOGAT1 (monoacylglycerol O-acyltransferase 1)
- MGLL (monoglyceride lipase)
- CPT2 (carnitine palmitoyltransferase 2)
- MTTP (microsomal triglyceride transfer protein)
- PNLIPRP2 (pancreatic lipase related protein 2 (gene/pseudogene))
- APOA5 (apolipoprotein A5)
- APOA1 (apolipoprotein A1)
- CPT1A (carnitine palmitoyltransferase 1A)
- LPL (lipoprotein lipase)
- P4HB (prolyl 4-hydroxylase subunit beta)
- APOA4 (apolipoprotein A4)
- CD36 (CD36 molecule (CD36 blood group))
- LIPA (lipase A, lysosomal acid type)
- LIPF (lipase F, gastric type)
- LIPC (lipase C, hepatic type)
- PNPLA3 (patatin like domain 3, 1-acylglycerol-3-phosphate O-acyltransferase)
- PNPLA4 (patatin like domain 4, phospholipase and triacylglycerol lipase)
- APOC3 (apolipoprotein C3)
- APOE (apolipoprotein E)
- CEL (carboxyl ester lipase)
- APOB (apolipoprotein B)
- PNLIP (pancreatic lipase)
- PLB1 (phospholipase B1)
- CPT1B (carnitine palmitoyltransferase 1B)
- PNLIPRP1 (pancreatic lipase related protein 1)
- LIPE (lipase E, hormone sensitive type)
- MOGAT2 (monoacylglycerol O-acyltransferase 2)
- DGAT1 (diacylglycerol O-acyltransferase 1)
- CES1 (carboxylesterase 1)
- MOGAT3 (monoacylglycerol O-acyltransferase 3)
- LIPG (lipase G, endothelial type)
- DGAT2 (diacylglycerol O-acyltransferase 2)
- CETP (cholesteryl ester transfer protein)

Gene set: TG(20:1(11Z)/20:1(11Z)/20:5(5Z,8Z,11Z,14Z,17Z))
Link: http://www.hmdb.ca/metabolites/HMDB50524
